Organism: Saccharomyces cerevisiae
Source: TFLink, small- and large-scale evidence

Targets (182):
FTR1, RCF2, LAM6, CCM1, YFH1, YEF3, RTR1, BUR6, MLC2, ROX1, BIT2, ISM1, KIC1, MRPL31, SIP5, AIR2, UBA3, TYW1, MRPL40, PEX2, VPS68, ALG3, DDC1, TEF1, URA3,
MTC6, YPP1, ABP1, RTT109, DPB3, EMP65, SNN1, APJ1, SDH7, BCH2, IOC3, GIC1, DED1, PEX29, RIM101, TIP1, PDA1, CLB3, ALG7, OPI10, RSM26, YPT31, SGA1, CSE1, MET1,
COX10, LAT1, POP1, DYN3, OCA6, SMC1, BUL1, EFM3, YCK2, HOS1, IPK1, CPA1, ECO1, NPL4, ECM31, SWA2, MET6, SNF2, RPS20, PAN5, RAM1, TAF5, TY5A, UTR2, TIS11,
PIM1, MIX14, MDL2, RIB3, UBS1, DED81, SPO75, SMC5, RKM4, ATG22, HSP150, LSM7, TMA22, RTR2, RSC8, AFR1, TAE1, RGR1, DLD2, TIM23, PBY1, CRH1, LOA1, SEN54, SNG1,
TRX3, LYS12, RAD18, SMC6, SCC4, GTO1, SHP1, INP2, KAP122, YKE4, ARG2, PRO3, LOC1, CST26, PTP2, SAM35, VHC1, GSY1, VPS41, NUT1, TIF1, WAR1, HTA2, TGL4, HMLALPHA2,
PBP4, HIS1, SOL3, RNQ1, ECM15, CSH1, YSC83, PYC1, CCT2, RAX2, NCP1, TMA16, FHN1, NUP100, SWM1, MTQ2, STE12, VPS35, JIP5, SLD2, CTF4, SSY1, ZRG17, SLX8, VTA1,
TIP20, MAM1, RIM1, ASM4, DRS1, RIC1, FMT1, ATG18, VTC1, STR3, TUM1, SHB17, PTA1, FKH2, PFS1, TSR2, MRPS12, RPC40, RTT105, MUK1, MRPL33, RRI2, RSM27, SPT16, THI80,
COX5A, RSN1, ERR1, MRPL6, ROX3, VMA7, HIS6

Transcription factor: TOS4 (Tos4p)
